argininosuccinate synthase activity
Canis lupus familiaris, Gene Ontology annotations

Catalysis of the reaction: ATP + L-citrulline + L-aspartate = AMP + diphosphate + (N(omega)-L-arginino)succinate.

Identifier: GO:0004055
Parent terms: is a ligase activity, forming carbon-nitrogen bonds
Aspect: molecular function
Evidence codes: IBA biological aspect of ancestor; IEA electronic annotation

Genes annotated directly (1):
- ASS1 (argininosuccinate synthase 1): enables, IEA; IBA
